# abnormal prepulse inhibition

Organism: Rattus norvegicus
Source: Rat Genome Database, Mammalian Phenotype annotations

anomaly in the ability of a relatively mild stimulus to suppress the response to a strong, startle-eliciting stimulus

Genes whose perturbation gives this phenotype (2):
- Cntnap2 (contactin associated protein 2): PMID:30126973
- Fmr1 (fragile X messenger ribonucleoprotein 1): PMID:32144356

Further genes annotated to more specific terms (4):
- Bace1 (beta-secretase 1)
- Nlgn3 (neuroligin 3)
- Nrg1 (neuregulin 1)
- Pax6 (paired box 6)

Identifier: MP:0003088
Parent terms: is a abnormal CNS synaptic transmission
Child terms with annotated genes: increased prepulse inhibition (2); decreased prepulse inhibition (3)
